FOXA1 33576154 ChIP-Seq Human Liver ProstateCancer
Homo sapiens, Enrichr library ChEA 2022

Study: PMID:33576154
Set type: target genes near binding peaks of a transcription factor in ChIP experiments
Resource: https://maayanlab.cloud/chea3/

Genes (1944):
CDKL3, NAPA, TAF10, CTSB, ENPP5, STAT2, RSBN1L, SFSWAP, GPN3, MYO15B, CHMP4C, RAD51AP1, SMAD1, MID1, SH3D19, DUS3L, CDK10, BACE2, OSR2, SMAP2, ATF3, MTREX, POLN, GOSR2, KDM4B,
RXRB, OPHN1, ERGIC1, TIMM13, ANK3, URGCP, WDR53, XPO1, GPR108, HPS3, GPATCH8, ANKRD26, HIF1A, SNRNP70, ITGB2, ERI2, TNKS2, CCNA2, DHRS7B, GTF3C2, IFRD1, IFT22, GMPPB, CNOT8, SCO2,
FEZF1, SERINC5, TFAP2A, SGO1, MB, SASH1, PDGFRL, B3GALNT2, FRMD4B, ZNF140, COASY, ZNF302, PIP5K1B, FOXN1, IFT88, CNBP, PPTC7, AGR2, EIF1, FDXR, TBL1X, HEXIM2, ANXA5, SMYD4, MOK,
MAP3K13, FANCM, CSNK1A1, CHD9, PSPH, RNF170, DDIT3, VTA1, TRNT1, SIM2, TRAM1, NPRL2, KYAT1, HOXB13, ZBTB7B, MKLN1, RTN1, EXOSC5, RAB35, TPRG1, TOP2A, CTDP1, ATXN2L, ELOF1, WDFY2,
REEP4, MTERF3, PRXL2A, ASXL2, SPATA20, CFLAR, TNFAIP3, CNPY4, RAD9A, CYBC1, SURF6, IARS2, DIP2B, CBLL1, PKP2, TMEM140, ACOXL, COQ10B, MED26, CREB1, TTLL7, MRPS28, ARL8B, CENPO, RIMS2,
OTUD3, CP, ARPC1A, SUGP2, SMARCA1, HEMK2, SERP1, STX19, SYPL1, PLAAT2, MAB21L3, CCDC12, NCBP1, TCEA2, SPATA7, SULF1, FAM174B, PPP1R10, ST6GALNAC1, LGALS8, DOCK4, COL14A1, RNF103, SREBF2, HOXB9,
ITPR3, MAGED2, SLC33A1, DNAH5, SLCO1A2, OSBPL6, ANKRD13A, CNGA1, ING1, CAMKMT, ASPSCR1, BCAS3, SLC30A4, FAM107B, PLEKHS1, PLEKHM1, SCAF11, RTRAF, SPCS1, POR, FASTKD2, TSSC4, LSMEM1, MYC, RBBP8NL,
SCAF8, GRIP1, COPS5, ARID1B, APBB3, CRY1, CLCF1, DMTF1, TBC1D7, MYL5, NTHL1, WASHC3, OXSM, DNAAF5, LRRC36, ENPP4, ATOH8, ATP5PO, PRPF39, ZCCHC7, MAP3K7CL, TREM1, ARMC1, KAT6A, SCAP,
AKAP7, HEXIM1, CYC1, SACM1L, KLHDC3, GSR, AGPS, SYBU, PNKD, DUSP10, CASP8, SERGEF, ERP29, IFT140, EZH1, SLC30A5, DHRS12, ING3, TRIM37, GPR160, DDX51, TIMM9, ESYT2, PET100, TSPAN9,
SYNJ2, ZNF713, MNX1, MGST3, SYT16, DCSTAMP, PRKCH, FKBP5, MYO6, BMPR1B, EIF2AK1, BBOF1, NCBP2AS2, CROT, RAD23B, SMDT1, ANKRD22, GLO1, RAMP1, OSGIN1, SLAIN2, EBPL, IL22RA2, DENND6A, AP3M2,
CXCL5, CSTF1, IRF1, NFKBIA, SLC29A2, SHISA5, TMTC2, CBX1, HRCT1, CREB3L1, DARS1, PSD3, PWP1, ARHGAP29, BHLHE40, LCP1, ZP1, UMODL1, PKMYT1, POLR3G, LOC391322, LDAH, SLC25A25, CCN5, TUBB,
METTL26, ITSN1, KRT15, NOP14, TBC1D3, DAOA, TMEM68, G2E3, EDEM1, TSPAN12, GLI3, ERLIN1, ATXN7L1, TMEM11, GSK3B, CBX5, TMEM120A, TBC1D14, ANK1, ADPRM, ALG10B, CNKSR2, CCNL1, SLC45A4, SLC44A1,
TNS4, CDCA5, UGT2B7, WIPI1, SLC26A2, UBALD2, SLC7A11, SEPSECS, IGF2R, TGIF1, MBTD1, RANBP3L, TELO2, PAGR1, WDR4, LRIG1, RGL2, CCDC57, ATP8A1, MALL, CSNK1A1L, KIF20A, MRPL40, CISD1, TDP1,
COL16A1, NCAPD3, DDX52, TMEM212, MOB3A, KCND2, CLNK, SELENOO, ZC2HC1A, ELOVL7, NUPR1, HP1BP3, HIVEP1, MSRA, HYAL2, UQCC2, SPECC1, CREB5, YIPF5, NFKB1, OPA1, LRRFIP2, CHRAC1, LCA5L, CTDSP1,
FAM13C, SLC25A16, UBE3C, ZKSCAN5, ADCK5, ATXN3, NAMPT, DOP1B, ACMSD, SGK3, SOS2, DDB1, LIMS1, PTH2R, ATF6, ZNF891, FDFT1, GLUD1, DRG1, BCL2L11, ITGB5, CBX3, ESS2, ZNF844, CDK8,
MRPL54, DNAJC16, DHRS9, IBA57, HBP1, ZNF484, PRPF19, KHDRBS1, RPL32, GTF3A, ADAMTSL1, PIGP, BOP1, PPP1R3D, SPIN4, ULK1, LAMP1, RFC2, EIF3D, MIPEP, BCL9, PDZRN4, IQCE, GTPBP2, RAB33B,
ITGA4, TUSC1, NUDCD3, SMAD5, PUM2, TMT1A, EFCAB14, ZFP1, PPP1R3E, MTHFD2L, OVOL1, NBN, KLC1, KDM8, FNTA, GPAA1, NR1D2, ZCWPW2, MIER1, ZNF697, UBA52, ZXDC, PRKAB2, P4HB, TNFSF10,
GSPT1, DTNBP1, NFKBIZ, VDAC3, NXF1, PLSCR2, VRK3, PPP2R5E, LRRIQ1, MLEC, MIS18BP1, ARHGAP39, FOXN3, NPEPL1, INTS10, IP6K3, GPT2, FAM162A, MIPOL1, SLC25A36, WEE1, CS, PGRMC2, DEAF1, MRPL2,
OCLN, TRAM2, E2F5, WWP1, OTUD6B, EGFR, RBM15B, GOLGA5, HARBI1, AQP1, COBLL1, EIPR1, PPCS, RAD23A, TMEM41B, PACRG, DDX56, ATP6V1F, ARL6IP5, FKBP14, WDR43, LPXN, CYCS, TG, LDLRAD1,
RNF144B, SSC4D, STYX, MAP3K5, UGT2B15, ALDOA, CD36, RAD52, OGA, CA13, BRD2, RGS3, A2ML1, COX20, UTRN, GNAI1, USP34, TMEM135, NUP85, LRRC31, USP16, DDX59, GCSAML, SPRTN, UBQLN1,
CCDC62, ATXN1L, RHPN2, RPL37, YAP1, PLCB4, KLHL15, TRIM33, KLHL2, ZNF292, CCSER1, NKIRAS1, FRK, OTUD7B, PPARG, POLR1D, AZIN1, RPL29, SLC35E3, AHCYL2, PEX1, GRAMD1A, ACTB, INSIG1, CCDC9,
EML6, GREB1, MFSD6, TMEM165, LSM6, STAT3, DGCR8, SUMF2, ADAM10, F2, PCLO, ZNF444, LIMA1, SMARCA4, TBC1D31, SETX, NOCT, RPS12, SNRK, CTDSPL2, HSPE1-MOB4, DIAPH3, ENY2, DUSP18, ZFC3H1,
SOX7, PDE9A, ZC3H3, TTC31, LOC93622, SLC35A5, BBS9, FOXK1, BOD1, GUK1, TMC1, PCNP, DUSP6, NT5DC1, PDE4DIP, ARF4, RAB30, MPLKIP, FAM177A1, SRPK1, DBF4B, ANKMY1, TNPO3, ZBTB42, CCDC86,
TBK1, UBP1, EMC3, SMIM14, CLDN10, CD177, TSC22D2, SLC9D1, ALCAM, VMA12, UTP25, WDR12, WTAP, MYL12A, EIF4EBP3, DPY19L1, THUMPD1, PPP1R1B, DPH3, TIMM17A, ARHGAP24, PLA2G12A, GHR, THAP5, PRKCI,
DNPEP, SPECC1L, BRK1, MBNL2, HACL1, PKP1, SLC17A2, SBNO1, CIPC, SPTLC1, BFAR, SWI5, DGUOK, ZFAT, ATP6V1B2, SGMS2, SETDB2, RAD18, NDRG1, ZNF282, PDZRN3, TAX1BP1, OGDH, WNT5B, C1QTNF1,
TOMM40, ANKRD40CL, SLC12A9, IL12A, HMGCS2, HERC5, PCMTD1, ADH7, PSMB3, MDM2, TAX1BP3, MKS1, ZNF250, CDKN1A, MTMR4, ZNF84, ARL4A, PITPNB, SLC15A2, ANP32E, GSTA3, GTPBP10, KLLN, TRIQK, TBX15,
STX1A, NEIL2, NRDC, INTS2, NUDT16, CSK, GLYATL1, KMT2E, PES1, VIPAS39, ESRRA, CORO2A, EIF4G1, UGT2B11, RBM12B, C1S, UVSSA, PRSS27, MTMR7, WDPCP, KIF2A, CAPN7, U2SURP, SDR39U1, NAXD,
GMPS, USP42, AK7, DNAAF2, EBAG9, AGTPBP1, RASSF1, ISY1-RAB43, BAIAP2, DYRK4, DHX36, CTNNA3, ATP6V1C1, SDHAF3, NWD1, PCNX4, RAD9B, LUC7L2, PCM1, STRN, RDH11, BAIAP2L1, SEC23IP, ACTN4, NUDCD1,
TOP2B, SLC25A13, LIG1, KLHDC8A, B4GALT1, FAAP100, GEMIN2, OARD1, ZFAND1, SLC11A2, MTHFD1, RNF139, B9D1, CDK4, PDCD6, GRB2, FLNB, CDCA7L, IARS1, NDUFS7, KREMEN1, FLVCR1, GNGT1, RNF145, RPL8,
BIRC5, DMRTA1, PIKFYVE, PRMT2, PTP4A1, UGCG, SLC20A2, MRPL34, NUMA1, CCHCR1, SLC25A32, MTUS1, ATF2, KLF15, RPL23A, ECI1, MIEF1, CENPC, RCBTB2, SLC26A7, SPEF2, CTXN3, TMEM204, ARF1, TMEM184A,
VPS13D, VCL, PPFIBP2, UAP1, ACSM1, ERRFI1, NRM, ZC2HC1C, PLEC, MED27, WASF2, MLLT3, AHNAK2, EIF4E, LMF1, CCM2, RALGAPB, TEF, SEC24D, CRISPLD1, SH3YL1, TRAPPC9, PLOD3, TMEM168, RIF1,
TMEM9, GAB1, SPATA2L, SLC35B4, CGGBP1, LANCL2, NPR2, TPD52, HMGN4, MYLK3, STEAP2, ATL1, WDHD1, CCDC82, MRS2, HOXC4, UPB1, MICAL2, JUND, KCTD3, SCGB1D2, YY1AP1, THAP8, SLC37A4, PON2,
CTNNB1, ESRP1, LHFPL3, DEFB134, PDE7A, MTHFD1L, WBP1L, KLF3, LRRC42, DGAT1, DYNLT1, TECPR1, CELSR3, TLE3, SLC16A3, FHL2, NEDD4, SEMA3C, JMJD6, SMARCD2, RPL24, MEX3B, TP53INP1, MYCBP2, CAST,
ANAPC2, TRIM24, VOPP1, ZFAND2A, ZNF582, LSM11, GOT2, HEY1, ZBTB2, NEK10, DIPK1A, ZNF263, USP22, SKAP2, ASTE1, FLAD1, STX3, PMS2, KRTAP19-1, PRRC2B, EFNB1, GLB1, AKAP12, PGLS, CAPZA2,
XKR9, MICOS13, YTHDF1, DYNLRB2, ANO6, RHPN1, SRRT, ATP2C1, SGSM1, UXS1, FOXJ3, PBX3, AARSD1, PRAG1, GAPVD1, AHNAK, FNDC3B, ZNF704, DOCK5, PDCD6IP, SPATA33, PSMD2, RASEF, LLGL2, SCAND3,
CGN, TNFRSF1A, EIF3K, ACOT7, ARFGEF1, TTC21A, PLA2G6, SCARB1, PLB1, RRP9, PRKAR2B, KPNB1, LRPPRC, INTS7, SYTL5, RUFY3, PPM1B, REP15, SETD1A, ADGRV1, CYP3A43, TREX1, SIAH2, POLRMT, BCAM,
HIVEP2, INTS1, PHKA2, SNRPA1, KLHL18, GABRB3, TMX4, DDHD2, RSRC2, RPS14, RIPK2, PRKACB, RB1CC1, DDHD1, VWA2, RBM47, IRGQ, PRRC1, ZNF180, NEK7, PNPLA7, FRAT2, GALNT9, THRAP3, ZNF717,
H4C2, HOXA10, NDUFA5, CNDP2, EIF4B, TOM1, SPNS1, ADIPOR2, EWSR1, RDH16, ZFAND5, VAMP1, NFE2L2, CDK6, SF3B1, SMOC2, IMPA1, SNX5, CMTM8, NAA25, KAT7, LMO7, DCAF1, BEST3, ETF1,
CRAMP1, DFFA, SMG6, PI4KA, UTP18, ACAD8, BRWD1, AFMID, KIF11, PLEKHH3, GXYLT1, AKAP17A, NAA50, DIPK2B, RPRD1B, MDFIC, HMGXB3, HEBP2, PLIN1, TSPAN5, HES1, MGAT5, MTMR9, CBLB, OXCT1,
TRMT61A, ZNF394, CFAP410, CSNK1D, GLI2, ATRNL1, AGPAT1, GSTZ1, ARHGEF10, UNK, ACAD9, EEF1D, YWHAH, RNF130, TLCD1, SLC26A5, BTG1, ABCF2, ECI2, SNX10, SIRT6, LONRF1, DNAJC13, CSNK2B, RAB6A,
EIF4A3, ZNF768, SLU7, CCNG2, EMG1, ZNF385A, PCNX3, TMEM50B, TARS1, AFTPH, FOXK2, ATAD2, SMG1, ENTPD5, DNASE2B, TSEN2, IFT122, BAZ1B, ZNF639, MAML3, CASKIN2, FKBP1B, DYNC1I1, SRI, GALNT10,
BRF1, U2AF1, RECQL4, SCNN1A, CCDC183, LSM7, MED13L, TCIM, SLC7A2, ESRP2, ICE2, DECR2, ALDH3A2, TERF2, LAMB3, PELI2, REPS1, ATP6V1H, DNAJC12, MCAT, CDK12, TNFAIP1, DRC9, TMEM65, SNRPN,
DVL2, ZNF441, DNAJC3, RAP2A, ATP2B4, MAP2K3, USP54, TMEM106B, ZFYVE21, REPS2, ADAMTS18, HBS1L, AQP3, BHLHA15, SLC44A4, SPAM1, SLC49A4, TIGAR, SEC61G, TMEM229A, SOCS2, BDP1, ZNF384, PDE4D, TMPRSS3,
PTPRR, DNAJA3, CDC42BPB, OXSR1, DNAJC5B, RBM28, TMEM100, SHPRH, RBX1, LIMD1, TOGARAM1, ATR, MRFAP1, ADAMTS8, PHRF1, UQCC5, DYNLRB1, SMC4, HINFP, CCDC125, GPNMB, SDCBP, DAG1, ZNF44, RPLP2,
CHDH, TMEM131L, TTC21B, NUMB, NAT1, TMEM120B, PNPLA8, ST3GAL6, PHF1, APOD, ZNF217, LRATD2, NIBAN2, ARHGEF9, SND1, SLC44A2, RGS1, LENG8, ZFAND3, ZER1, VSTM2A, SPIC, NCEH1, H3-3B, VPS28,
ERN1, ATP7B, RAB27A, ADGRG7, USP32, PIK3C2A, ZDHHC17, INTS3, DENND3, EIF3B, ZC3H7A, SLC15A4, CENPA, SUN2, SGK1, FRMD8, MRTFB, RPS29, DIP2A, EYA2, LSM2, ZKSCAN1, TNFRSF19, AMER1, WDR82,
FAM120B, CERKL, GNRH1, PABPC1, ETV4, VPS37A, BCAS1, SEC24A, JUN, RIOK2, MARVELD2, ZSCAN21, ARPC5, FABP5, ANXA1, POP7, BCAR3, TMEM205, LTBP1, FAXC, DNAJC19, SRGAP1, TK2, TFRC, S100P,
PEAK1, MYO1B, FBXO30, RIC1, ZG16B, MSL2, PSCA, PPDPF, CEP350, TRIB1, SPRYD7, HDAC1, MAX, MAPRE2, AUP1, LMNTD1, PDE11A, PRMT7, UEVLD, CHCHD3, ATAD3A, BCO1, NAT9, CUEDC1, MLF2,
SMOX, KLF4, FRAT1, RABGAP1L, RUBCN, ZNF76, ABCF3, G6PC3, HELQ, RBM45, H3-3A, LYRM2, CNOT12, APP, CXADR, PRSS41, SYT7, MAP7, ASB5, TMED4, PPM1K, ANKS3, ITFG2, PUS10, TRMT44,
PAPLN, APIP, NT5C, FHOD3, DGLUCY, PARN, PGC, SAFB, SLX4, RABEP2, CCN4, ULK4, EEA1, TTYH3, EIF2AK2, BUD31, FZD1, ANGPTL4, BMP4, ESF1, STK3, PRMT5, HEPACAM2, AGFG2, ZNF26,
CLCN7, ZNF395, LRRC56, ZNF2, CDIPT, SLC35B1, FOXP1, INPP4B, SLC13A1, NFE2L1, KAT5, PPP4R3A, PHF3, ATP6V1D, CEP162, RSPH14, PEX10, OCIAD1, FGL2, FBXO32, ZCRB1, JMJD8, LAS1L, ANKUB1, ZNF624,
ZC3H14, SBDS, SQSTM1, IGF1, TNRC6A, MFSD11, TMEM186, TNRC18, ATL3, NFX1, PDK4, DEPTOR, IRF2BPL, TRMT1, TMEM126B, PGP, KRTAP3-1, PI4K2B, E2F1, CLDN3, INTS13, ZBTB38, PCBP3, GLIS3, DSTN,
ANAPC13, GAK, MS4A7, KLHL9, MKRN2, CPVL, DNM1L, HDAC4, PPP6R1, UBAC2, RPS6KB2, PICALM, TXNDC11, TMEM101, POLR3B, PIK3CA, DDX5, AP1S2, ABT1, ZNF133, FAM13A, VGLL4, A1BG, POLG2, TFG,
MLX, PLPP1, KBTBD11, CAV2, SMIM31, NFIB, NAGK, SENP1, TARP, TLE4, FYRD1, ARHGDIA, SLC3A2, LRP10, UQCRB, GTF2IRD2B, ADCK1, MAZ, TIMELESS, DPY19L3, ARF5, PIGZ, CCDC191, RBM33, ZNF277,
CXCL8, TBC1D16, HSPA1B, SLC2A12, SPOP, FAM120A, PTBP1, MKRN1, FBLN5, ERICH6, CCNT1, ZNF652, ACAP2, SRPK2, PER1, ELOB, GLE1, NCOR2, UNC13D, HSPA9, LARS2, STPG1, FAM53C, PFAS, GSG1,
EMSY, SELENBP1, IFT172, SELENOS, MRPS23, ZNF706, CHMP5, NFXL1, DIABLO, KPNA3, TTC14, CKB, ARIH2, TUBA1B, MLIP, ECPAS, UGT2B10, NANP, N4BP2, AP2M1, RSL1D1, SYT17, SAXO2, PLD1, KLHDC10,
ARHGEF38, DNAJB6, ARRDC1, DSP, PAPOLA, NUTF2, EMC2, ESR1, TSR3, IL20RA, MROH9, NUF2, TMEM244, ANKRD28, MRPL24, PLEKHF2, EPDR1, PSMD7, DAD1, CCDC124, SLITRK6, AKR1D1, ECH1, BUD23, POLA2,
CASTOR1, RSPH1, EIF4H, PCGF1, PPM1H, AFF4, PTPN23, VPS33A, ZNF692, MTSS1, FBXL20, DESI2, UMAD1, ACAD10, EPHX2, RMND1, MMAB, BCAP29, TMCC1, GMPR, DAAM1, NBPF1, STK38, MAPKAP1, YARS2,
UTP3, ZMYND8, FOXN2, POMGNT2, HSD11B2, XRRA1, BLNK, CAB39L, RAB3GAP2, TEAD1, DUS1L, TCP1, CD46, ZNF823, TASOR, ARRDC4, ARG2, MGAT4C, SNRPC, GSE1, TRERF1, RNF38, RANGAP1, FBXO38, GCN1,
TFAP4, ARHGEF26, TAF9, EVA1C, EIF3L, GGACT, METAP1D, FAM133B, TES, ANKRD50, ZNF281, CREBRF, ZBTB20, PPP1R8, LYPLA1, KANK1, MRPL1, F5, RTN3, DBF4, MLST8, UBXN1, PCNT, EIF2B5, MOGAT2,
GCSAM, TM2D2, TAOK2, COXFA4, NDNF, ASAH1, THOP1, SUPT4H1, TLK2, MET, ZBTB10, BACH1, SRSF1, ELF3, MIF, H2BC21, ZC3HAV1, ZFP30, DEK, RORC, NSMCE2, STEAP4, MFSD8, BRI3, TBC1D23,
RTKN, PLPBP, FNTB, RO60, ADAR, LPCAT3, SPDEF, CYP4A11, CYTH2, FBXO5, VIPR1, ZNF24, ERCC6, RPS26, RIMS1, ATF7IP, ZNF687, KDM1B, CDCA4, ATAD3B, EIF2A, ZBTB37, SLC7A8, SAMHD1, HILPDA,
YWHAZ, ZNF557, BCL6, ARFRP1, CYP27A1, LZTFL1, DNAH8, SLC29A1, EFNA1, RP1L1, GLS, DPAGT1, TMEM89, SECISBP2L, B3GNT6, LRP12, PLOD2, PPM1A, HERC3, LRCH3, NEK9, MTMR14, HSPB1, TXNRD2, TRMT2A,
ACVR1B, TBX10, ADI1, WWOX, ALKBH4, SCAF1, COL21A1, CLCN5, SLC17A5, TBL1XR1, FOXP2, WDR5B, LYST, HAGH, ADSS2, MCM7, GCDH, PHKB, CAMKK2, SEMA3E, CD55, PBOV1, ARHGAP1, KLF7, ADAM17,
PCDHGA5, BFSP1, GRB7, KLF10, FBF1, CRLS1, ETV3, RNF32, CPSF4, PSMC3, ZNF335, CPSF1, THOC3, TMEM62, SPRED2, SCRIB, MPHOSPH9, PTPN12, GNAT3, LRRC58, PRKCD, ART4, UFD1, ZCCHC8, FERMT1,
PTK2B, LARP4, R3HDM2, WDR19, RGS12, CHRNA2, LSM14B, GPHN, ZNF511, RNF19A, TMEM248, MCFD2, MAPK7, IFNGR1, NUDT3, CDK2AP2, NUP43, FGGY, SYNPO2, RNPS1, CDK5RAP1, SLC25A30, QTGAL, DUSP1, SLC25A33,
SYVN1, PAICS, ANG, GLB1L2, CDHR3, PPP1R12A, TNFSF8, TNFSF11, ECT2, SZRD1, IFNE, DCAF4, TUBD1, MGLL, ADD3, AP1S1, MCEE, TCAIM, SUSD6, TM4SF1, LRRC1, ITPKB, SUCO, FAM3C, PHF12,
ATG2B, MAP4K5, CHN2, AHCY, MAP3K14, DUSP16, SINHCAF, NDUFAF6, TBC1D22B, AMTN, HIBADH, LSG1, UFSP1, EGR1, ARHGEF37, TRIM14, POFUT3, GUCA2A, PCCB, SI, CHST10, FBRS, ACTR3, NPLOC4, PTPRF,
ATF7, CNOT4, DENND1A, SLC22A10, MRPS35, RAN, CSAD, PBRM1, GRN, PRICKLE1, TBC1D5, SLC33A2, FZD5, CDH26, EPB41L2, ATP2A2, DMC1, ELOC, RAPGEF6, CLDN14, KLHL12, RPS6KA5, CAPRIN2, FOS, PLEKHB2,
ERG28, SSBP1, RBPJ, PLS1, ACKR4, GHRHR, TMBIM4, YWHAG, TXNIP, SARAF, PHF20L1, ACACA, LGALS3, PPP1R15B, UTY, SET, ASPH, TIPARP, EEF2KMT, CNIH1, ADTRP, RIDA, CHID1, PAXBP1, GMFB,
AKAP1, LPP, WAPL, CTBP2, EXOC1, KAT8, SS18L2, TTC39A, DNAJC10, PLEKHA8, ZC3H18, HGSNAT, AP4M1, IQUB, ARHGEF10L, ZNF274, TRA2B, AFF3, CWC25, PON1, POFUT2, EFHC1, WDR48, FAM193B, XPOT,
GSTP1, SLC25A38, DDX41, ENPP3, PGM3, ORC4, PRR15L, TAF8, PTHLH, TMEM161A, CSPP1, ALG1, CLDN8, MTURN, STAU1, PUS7, RFESD, TBC1D2B, NIPSNAP2, ZMYM4, PKD2, NBPF15, NUP42, SIL1, NKTR,
ADGRF3, LAMC1, TLE1, RHOA, NUDCD2, PPP3R1, FAM185A, GRHL1, RFX3, RPL41, EEPD1, NDUFB3, SMIM15, IMMT, MAGI1, GPRC5A, MIOS, RMDN2, EIF3E, ACSL5, ZNF737, PPIA, ASNSD1, BZW1, OXR1,
MAPK9, MT1X, KCNU1, POLR3K, CLDND1, KMT5A, GANC, MS4A12, PHF5A, ZSCAN22, PFKFB4, IGF2BP3, MRPS25, UBE2Q1, YIPF3, NOL11, FUT8, UBFD1, CASP9, LNPEP, YIPF6, RICTOR, CEBPD, GRK6, NEK8,
EML4, HBEGF, CAPN8, FAF1, ARL6, DYNC1LI1, IMMP2L, UBALD1, SLC2A5, ERP44, SEPTIN10, NIPSNAP3B, PDIA5, RFC5, UBC, PDE12, ALDH3B2, COPG1, PTPN14, GOLGA4, DDR1, XXYLT1, OTOR, PLPP5, CAMSAP1,
LRRC27, GRHL2, YOD1, PRKAA1, LIPT2, CYREN, SEC61A1, DUS4L, RASSF6, EHF, PAG1, FAM43A, GNB4, AKAP9, PKD1L3, HGD, GABPA, NUP58, NIPAL2, PPIL4, GPD1L, CASP2, CHERP, RPS15, ZNF331,
PWWP3A, FLVCR2, SCML1, USP12, ALG3, PLA2G4E, PHF8, TSNARE1, RNF123, SKIL, TRMT61B, KRT80, TSLIG3A, EIF2S2, TNFSF15, SH2D4A, NHSL3, GLUL, MIS18A, RDH12, TMEM250, CITED2, THRB, BRCA1, RELA,
KIAA0232, NDUFB4, ATP5MC1, NUDT9, ACOX3, GNL3, FGL1, KDM4A, GLIPR2, RBM5, LIMCH1, COX17, HPN, NAT10, DDI2, MSH2, GAA, FOXO3, MAFG
